Organism: Homo sapiens
Source: Gene Ontology annotations
Aspect: molecular function
Evidence codes: EXP inferred from experiment; IBA biological aspect of ancestor; IDA direct assay; IEA electronic annotation; IMP mutant phenotype; IPI physical interaction; ISS sequence or structural similarity; NAS non-traceable author statement; TAS traceable author statement

Genes annotated directly (23):
- ADCY8 (adenylate cyclase 8): enables, ISS
- ANKLE2 (ankyrin repeat and LEM domain containing 2): enables, IDA PMID:22770216; IBA
- ARPP19 (cAMP regulated phosphoprotein 19): enables, EXP (has input PPP2R2A) PMID:38123684; EXP (has input PPP2CA; has input PPP2R2A; has input PPP2R1A) PMID:38123684; IDA (has input PPP2R2A) PMID:38123684; IDA (has input PPP2CA; has input UniProtKB:P30151) PMID:38123684; 3 more
- BOD1 (biorientation of chromosomes in cell division 1): enables, IPI with PPP2R5D PMID:24157919; IPI with PPP2R5A PMID:24157919
- CTTNBP2NL (CTTNBP2 N-terminal like): enables, IDA PMID:24218568
- DAB2IP (DAB2 interacting protein): enables, IPI with PPP2CA PMID:20080667
- ENSA (endosulfine alpha): enables, ISS
- FOXO1 (forkhead box O1): enables, ISS; IEA
- GNA12 (G protein subunit alpha 12): enables, IPI with PPP2R1A (has input protein phosphatase type 2A complex) PMID:15525651
- GRIN3A (glutamate ionotropic receptor NMDA type subunit 3A): enables, ISS; IEA
- MAPT (microtubule associated protein tau): enables, TAS (occurs in brain) PMID:26363795
- MASTL (microtubule associated serine/threonine kinase like): enables, ISS
- MFHAS1 (multifunctional ROCO family signaling regulator 1): enables, IDA PMID:28609714
- PABIR1: enables, EXP (has input PPP2R2A) PMID:38123684; EXP (has input PPP2CA; has input PPP2R2A; has input PPP2R1A) PMID:38123684; IDA (has input PPP2CA) PMID:38123684; IDA (has input PPP2CA; has input PPP2R2A) PMID:38123684; 2 more
- PPME1: enables, IDA (has input PPP2CA) PMID:10318862
- PTPA: enables, IDA PMID:16916641
- SMG5 (SMG5 nonsense mediated mRNA decay factor): enables, IDA PMID:14636577
- SMG7 (SMG7 nonsense mediated mRNA decay factor): enables, IDA PMID:14636577
- SPHK1 (sphingosine kinase 1): enables, IPI with PPP2R5A PMID:21075214
- STRN (striatin): enables, IDA PMID:18782753; IEA
- STRN3 (striatin 3): enables, IDA PMID:18782753; IEA
- STRN4 (striatin 4): enables, IDA PMID:18782753; IEA
- TP53 (tumor protein p53): enables, IPI with PPP2R2A PMID:17245430

Genes annotated directly: enables, IEA (4):
BCL2, PPP2R2A, PTPN1, SLC6A3

Complexes and other annotated entities (1):
- SMG5-SMG7, nonsense-mediated decay complex: enables, NAS PMID:23348841

GO term: protein phosphatase 2A binding
Binding to protein phosphatase 2A.
Identifier: GO:0051721
Parent terms: is a protein phosphatase binding
